Set: Anal Atresia MP:0003130
Species: Mus musculus
Database: Enrichr library MGI Mammalian Phenotype Level 4 2024
Set type: genes associated with a phenotype
Resource: http://www.informatics.jax.org/

Genes (14):
- Chtop (chromatin target of PRMT1)
- Crim1 (cysteine rich transmembrane BMP regulator 1)
- Efnb2 (ephrin B2)
- Gli3 (GLI-Kruppel family member GLI3)
- Ift172 (intraflagellar transport 172)
- Nog (noggin)
- Pcsk5 (proprotein convertase subtilisin/kexin type 5)
- Ripk4 (receptor-interacting serine-threonine kinase 4)
- Sall1 (spalt like transcription factor 1)
- Sall4 (spalt like transcription factor 4)
- Sfn (stratifin)
- Shh (sonic hedgehog signaling molecule)
- THUMPD3-AS1
- Wnt5a (WNT family member 5A)
